Organism: Gallus gallus
Source: Gene Ontology annotations
Aspect: biological process
Evidence codes: IBA biological aspect of ancestor; IDA direct assay; IEA electronic annotation

Genes annotated directly (4):
- ATP8B1 (ATPase phospholipid transporting 8B1): involved in, IEA
- FN1 (fibronectin 1): involved in, IDA (occurs in presomitic mesoderm; has input CDH2; occurs in somite; has input CDH2) PMID:19829711
- INSC (INSC spindle orientation adaptor protein): involved in, IBA
- JAM3 (junctional adhesion molecule 3): involved in, IEA

GO term: apical protein localization
Any process in which a protein is transported to, or maintained in, apical regions of the cell.
Identifier: GO:0045176
Synonyms: apical protein localisation; establishment and maintenance of apical protein localization; establishment and maintenance of protein localization in apical part of cell
Parent terms: is a intracellular protein localization
